Organism: Homo sapiens
Source: Enrichr library DSigDB
Set type: genes related to a drug: targets, kinase assay hits, perturbation signatures and literature links
Resource: http://tanlab.ucdenver.edu/DSigDB/DSigDBv1.0/

Genes (14):
SLC22A2, ADRA1D, ADRA2C, HTR1D, CYP2C19, HTR2C, CYP3A4, ADRA1B, ADRA1A, CYP2D6, ADRA2A, HTR1B, TDP1, ADRA2B

Gene set: oxymetazoline CTD 00006455
